Structure: early stomodeal invagination
Species: Drosophila melanogaster
Database: Alliance of Genome Resources curated wild-type expression
Description: Stomodeal invagination in its initial growth phase during stage 10 as it extends vertically (Campos-Ortega and Hartenstein, 1997).
Identifier: FBbt:00000120
Synonyms: stomodeal invagination early
Parent terms: is a stomodeal invagination; part of early extended germ band embryo
Child terms with annotated genes: esophagus primordium (15); stomatogastric nervous system primordium (62); proventriculus inclusive primordium (1)

Genes expressed here (8):
- aPKC (atypical protein kinase C): (embryonic stage 11, RNA in situ) PMID:10995441
- fkh (fork head): (embryonic stage 10, in situ reporter) PMID:26053861; (embryonic stage 9, in situ reporter) PMID:26053861; 2 more
- Gfrl (Glial cell line-derived neurotrophic family receptor-like): (embryonic stage 10, in situ reporter) PMID:26053861; (embryonic stage 11, in situ reporter) PMID:26053861; 1 more
- Kr (Kruppel): (embryonic stage 10, immunohistochemistry) PMID:11269504
- Mnt (Mnt): (embryonic stage 7, RNA in situ) PMID:11404084
- rt (rotated abdomen): (embryonic stage 10, RNA in situ) PMID:15271988
- Taldo (Transaldolase): (embryonic stage 10, RNA in situ) PMID:12459274
- tw (twisted): (embryonic stage 10, RNA in situ) PMID:15271988

Further genes annotated to more specific terms (74):
ab, ase, bab2, beat-IIa, bib, bora, btsz, CG10479, CG11696, CG16959, CG32269, CG32270, CG4476, CG4914, CG8654, Cph, croc, dmrt99B, Dr, drl, dysf, E(spl)m4-BFM, E(spl)m5-HLH, E(spl)m7-HLH, E(spl)m8-HLH,
E(spl)mdelta-HLH, E(spl)mgamma-HLH, Egfr, eya, Fer1, Fmo-2, fz3, gcl, GlcAT-I, Gsc, kn, kni, knrl, kon, l(1)sc, lin-28, Lint-O, lqfR, mav, mey, mib2, neo, neur, nuf, nyo,
Ocho, phu, phyl, Poxm, Prdm13, pxb, rau, Ret, retn, Sarm, sc, Sdc, shg, sick, so, Syp, tal-1A, tal-2A, tal-3A, tal-AA, Traf4, trbl, tup, wg
